# ketone body biosynthetic process (GO:0046951)

Organism: Mus musculus
Source: miEAA, GO Annotations indirect mature

microRNAs (5):
- mmu-miR-19b-3p
- mmu-miR-26a-5p
- mmu-miR-301b-3p
- mmu-miR-30e-5p
- mmu-miR-541-5p
